# asbestosis

Organism: Xenopus laevis
Source: Alliance of Genome Resources disease annotations
Evidence codes: IEA electronic annotation

A pneumoconiosis caused by inhalation and retention of asbestos fibers.

Associated genes (7):
- ephx1.L (epoxide hydrolase 1, microsomal (xenobiotic) L homeolog): implicated via orthology, IEA based on EPHX1 (Hsa)
- chit1.S (chitinase 1 (chitotriosidase) S homeolog): implicated via orthology, IEA based on CHIT1 (Hsa)
- cyp2k4.4.L (cytochrome P450 family 2 subfamily k member 4 gene 4 L homeolog): marker via orthology, IEA based on CYP2E1 (Hsa)
- gstm1.S (glutathione S-transferase mu 1 S homeolog): implicated via orthology, IEA based on GSTM1 (Hsa)
- tnc.L (tenascin C L homeolog): marker via orthology, IEA based on TNC (Hsa)
- tnc.S (tenascin C S homeolog): marker via orthology, IEA based on TNC (Hsa)
- ephx1.S (epoxide hydrolase 1, microsomal (xenobiotic) S homeolog): implicated via orthology, IEA based on EPHX1 (Hsa)

Identifier: DOID:10320
Synonyms: Asbestoses; Idiopathic Interstitial Pneumonitis - from Asbestos Exposure; Pulmonary Fibrosis - from Asbestos Exposure
Parent terms: is a pneumoconiosis
